# EPAS1 (endothelial PAS domain protein 1)

Organism: Homo sapiens
Source: ChEA3, GTEx co-expression library
Content: the 300 genes whose expression follows the factor's most closely across GTEx samples

Co-expressed genes (300):
CALCRL, RBMS2, ADGRL2, TBX4, TEK, ADGRF5, FCN3, TBX2, PTPRB, SLCO2A1, ACVRL1, BMPR2, AGER, VIPR1, RAMP3, SHROOM4, ESAM, CDH5, STARD8, DOCK6, PCAT19, LRRC32, SFTA1P, TMEM100, RGCC,
TFPI, A2M, TIMP3, CD93, CLEC1A, SLC6A4, CEMIP2, GPRC5A, IL15RA, NEDD9, INMT, ECEL1P2, LDB2, HECW2, FGD5, COX4I2, GIMAP8, TAMALIN, GALNT18, GRK5, NDNF, EMP2, KANK3, ICAM1, SMAD6,
TMEM204, PCDH12, LINC01169, ROBO4, DLC1, NOTCH4, BCL6B, FMO2, HTR3C, RASIP1, CLDN5, ARHGAP31, TIE1, NCKAP5, C3orf36, VWF, FAM162B, ERG, NOSTRIN, GGTLC1, FOLR1, ARHGAP29, RAMP2, CLEC14A, CAV2,
GPC3, PLXND1, LTK, MSN, GPR4, ECSCR, MACF1, AQP1, NKD2, TBX2-AS1, MS4A15, F2RL3, S1PR1, LINC02016, PTPRM, ADAMTS8, OR7E47P, SPRY4, SFTA2, GBP4, PALM2AKAP2, CCDC102B, GIMAP5, TCF21, WNT3A,
IL33R, HYAL2, LINC00922, CAVIN2, AOC3, MSR1, ETS1, WNT2, STOM, SUSD2, PTGIR, ANKRD29, ARAP3, THSD1, CLIC2, VEGFD, WWC2, PTPN12, EGFL7, TMEM255B, PODXL, CASKIN2, EFNB2, SFTPB, TMSB15A,
KDR, COL4A1, PLEKHH2, LINC02898, ENG, SHE, TAL1, PCDH17, RIN2, HEG1, MFAP4, LRRN4, HID1-AS1, HGF, EMCN, SH2D3C, APOL3, PTPRG, PHEX, ZNF792, PEAR1, STING1, ITGA3, SFTPC, TNFSF10,
FLT4, PML, SELP, SCARF1, SERPING1, SLC39A8, DRAM1, SFTPD, IL1R1, DLL4, EFCC1, HSPA12B, SLC34A2, RTKN2, C20orf202, COL6A6, MYCT1, MED4-AS1, MMRN2, TRPC6, NAPSA, RSPO4, RIPOR1, ADCY4, PLEKHG2,
CPNE8, CX3CL1, CCDC68, SFTPA2, SLCO4A1, SFTPA1, PIK3C2A, BTNL9, ANO2, PDGFB, ARHGEF15, PDGFRB, CD59, BMP2, IL3RA, GARRE1, ATP11A, USHBP1, NFKBIA, SLIT2, KLF7, LINC01290, FGFR4, PDLIM1, TMEM44,
TGFBR2, KIAA0040, PALD1, RBMS3, LBH, IL7R, SOX13, FZD4, BMP6, CASP12, SLC5A4, NPNT, GJA4, NHERF2, SFTA3, C1QTNF5, TCF4, SLFN11, MYO1B, LIFR, UTRN, COL6A5, CYP2B7P, RHOXF1-AS1, EDNRB,
UNC13B, DISP1, MINDY4, ARGLU1-DT, ROS1, PARP14, MOCS1, SPRED2, IFNGR1, RAP1B, DOCK9, TM4SF1, HLA-DRB1, HDAC7, LEPROT, SAT1, VEGFC, CD302, COL4A2-AS2, WWC3, COL4A2, RBMS1, MYO16-AS1, ABCA3, CAV1,
EDN1, CYYR1, ECE1, TFEC, OLR1, ARHGAP6, CHSY1, DOCK4, LAMP3, PLEKHG1, APLP2, ERAL1, BMP5, SEMA3G, GIMAP6, SLC12A4, HLA-E, NRP1, RHOJ, HIP1, ZFP36, DGKH, ST6GALNAC3, ARL13B, LCMT1,
ODF2L, WARS1, SCGB3A2, LUM, PKN3, GATA2, TCIM, PRKCH, TLNRD1, SUGP1, ZNFX1, TTC28, GNG11, CCNL1, AFAP1L1, EPB41L4A, TSPAN4, AKAP13, MATN3, SMURF2, TNS2, TBC1D2B, RHOA, IL6ST, MBIP
